Organism: Homo sapiens
Source: Harmonizome dataset HMDB Metabolites of Enzymes
Set type: metabolite
Association: protein-metabolite associations by manual literature curation
Measurement: association by literature curation

Genes (34):
- PNLIPRP1 (pancreatic lipase related protein 1)
- CETP (cholesteryl ester transfer protein)
- APOA1 (apolipoprotein A1)
- LIPG (lipase G, endothelial type)
- CPT1B (carnitine palmitoyltransferase 1B)
- P4HB (prolyl 4-hydroxylase subunit beta)
- DGAT2 (diacylglycerol O-acyltransferase 2)
- MOGAT2 (monoacylglycerol O-acyltransferase 2)
- LPL (lipoprotein lipase)
- LIPE (lipase E, hormone sensitive type)
- CD36 (CD36 molecule (CD36 blood group))
- APOE (apolipoprotein E)
- MGLL (monoglyceride lipase)
- MOGAT3 (monoacylglycerol O-acyltransferase 3)
- LIPC (lipase C, hepatic type)
- SLC27A1 (solute carrier family 27 member 1)
- LIPF (lipase F, gastric type)
- APOA4 (apolipoprotein A4)
- LIPA (lipase A, lysosomal acid type)
- CES1 (carboxylesterase 1)
- PNLIPRP2 (pancreatic lipase related protein 2 (gene/pseudogene))
- MTTP (microsomal triglyceride transfer protein)
- DGAT1 (diacylglycerol O-acyltransferase 1)
- CPT1A (carnitine palmitoyltransferase 1A)
- PNPLA4 (patatin like domain 4, phospholipase and triacylglycerol lipase)
- PLB1 (phospholipase B1)
- PNLIP (pancreatic lipase)
- APOC3 (apolipoprotein C3)
- CPT2 (carnitine palmitoyltransferase 2)
- MOGAT1 (monoacylglycerol O-acyltransferase 1)
- APOA5 (apolipoprotein A5)
- APOB (apolipoprotein B)
- PNPLA3 (patatin like domain 3, 1-acylglycerol-3-phosphate O-acyltransferase)
- CEL (carboxyl ester lipase)

Set: TG(18:3(9Z,12Z,15Z)/18:4(6Z,9Z,12Z,15Z)/18:4(6Z,9Z,12Z,15Z))
Link: http://www.hmdb.ca/metabolites/HMDB55317
